# calcium-dependent phospholipase A2 activity (GO:0047498)

Organism: Mus musculus
Source: miEAA, GO Annotations indirect mature

microRNAs (13):
- mmu-miR-3470b
- mmu-miR-741-3p
- mmu-miR-3110-5p
- mmu-miR-1960
- mmu-miR-1971
- mmu-miR-674-5p
- mmu-miR-5127
- mmu-miR-5125
- mmu-miR-3087-3p
- mmu-miR-1981-5p
- mmu-miR-3473c
- mmu-miR-150-5p
- mmu-miR-3473d
